# hereditary spastic paraplegia 30A

Organism: Danio rerio
Source: Alliance of Genome Resources disease annotations
Evidence codes: IEA electronic annotation

A hereditary spastic paraplegia 30 that has material basis in heterozygous mutation in the KIF1A gene on chromosome 2q37.

Associated genes (2):
- kif1ab (kinesin family member 1Ab): implicated via orthology, IEA based on KIF1A (Hsa)
- kif1aa (kinesin family member 1Aa): implicated via orthology, IEA based on KIF1A (Hsa)

Identifier: DOID:0070647
Synonyms: autosomal dominant spastic paraplegia 30; autosomal dominant spastic paraplegia 30A; spastic paraplegia 30A; SPG30A
Parent terms: is a autosomal dominant disease; is a hereditary spastic paraplegia 30
